Opioid receptor delta (OPRD1)
Therapeutic Target Database, successful target

Gene: OPRD1
Synonyms: OPRD; Delta-type opioid receptor; Delta opioid receptor; DOR-1; D-OR-1
Class: GPCR rhodopsin
Function: Ligand binding causes a conformation change that triggers signaling via guanine nucleotide-binding proteins (G proteins) and modulates the activity of down-stream effectors, such as adenylate cyclase. Signaling leads to the inhibition of adenylate cyclase activity. Inhibits neurotransmitter release by reducing calcium ion currents and increasing potassium ion conductance. Plays a role in the perception of pain and in opiate-mediated analgesia. Plays a role in developing analgesic tolerance to morphine. G-protein coupled receptor that functions as receptor for endogenous enkephalins and for a subset of other opioids.

Drugs by highest clinical status
Approved: Codeine (agonist); Loperamide (binder); Butorphanol (agonist); Oxycodone (agonist); Hydromorphone (binder); Eluxadoline (modulator)
Phase 2: AZD-2327 (agonist); ADL-5747 (agonist); ADL-5859 (agonist); Met-enkephalin (agonist); Carfentanil (agonist); TPM-1/Morphine (inhibitor)
Phase 1: MCP-202 (agonist); TRV250 (modulator); AIKO-150 (inhibitor); MCP-201 (agonist); SALVINORIN A (inhibitor)
Discontinued in Phase 2: DPI-3290 (agonist); Dynorphin a (inhibitor)
Discontinued in Phase 1: TRK-851 (antagonist); VP004
Preclinical: BIO-306 (agonist); SoRI-9409 (antagonist); LY-25582 (inhibitor)
Terminated: BW 373U86 (agonist); SB-219825 (modulator); BIPHALIN (inhibitor); SB-213698 (inhibitor); SNF-9007 (inhibitor)
Investigative: TIPPpsi (antagonist); MCP-204 (agonist); Tyr-Gly-Gly-Phe-leu-c(Cys-Arg-Ile-Arg-Cys)-lys (inhibitor); H-Tyr-c[pen-Gly-Phe-pen]OH (inhibitor); DPI-221 (agonist); Tyr-Gly-Gly-Phe-c(Cys-Arg-Arg-Ile-Cys)-Arg-lys (inhibitor); N-methylstephisoferulin (inhibitor); AKNADILACTAM (inhibitor); H-Tyr-c[cys-Gly-Phe(p-NO2)-cys]NH2 (inhibitor); 6-cinnamoylhernandine (inhibitor); Grandisine F (inhibitor); H-Tyr-Tic-OH (inhibitor); [3H]naltrindole (antagonist); Grandisine C (inhibitor); BBI-11008 (agonist); ARD-412 (agonist); H-Tyr-NMe-D-Ala-Phe-Sar-NH2 (inhibitor); ICI-174864 (inhibitor); PROSTEPHABYSSINE (inhibitor); SB 227122 (agonist); H-mCpa-Gly-Gly-Phe-Leu-OH (inhibitor); (-)-isoelaeocarpiline (inhibitor); DSTBULET (agonist); Tonazocine mesylate (agonist); H-Cxp-ala-Gly-Phe-leu-OH (inhibitor); TIP (antagonist); PERIPENTADENINE (inhibitor); 6-cinnamoyl-N-methylstephasunoline (inhibitor); D-Phe-Cys-Tyr-D-Trp-Orn-Thr-Pen-Thr-NH2(CTOP) (inhibitor); MCP-205 (agonist); 7-benzylidenenaltrexone (antagonist); H-Cpa-c[pen-Gly-Phe-pen]OH (inhibitor); LONGANINE (inhibitor); MCP-203 (agonist); Grandisine D (inhibitor); ANALOG OF DYNORPHIN A (inhibitor); N-methylstephuline (inhibitor); H-Poa-ser-Gly-Phe-Leu-Thr-OH (inhibitor); ICI 154129 (antagonist); SNC-80 (agonist); Isoelaeocarpine (inhibitor); Lophocladine a (inhibitor); H-Aba-ser-Gly-Phe-Leu-Thr-OH (inhibitor); Tyr-(R)-Aba-Gly-Phe-NH2 (inhibitor); H-Dmt-Tic-Lys-NH-Ph (inhibitor); H-Dmt-Tic-Gly-NH-CH2-Bid (inhibitor); H-Dmt-Tic-D-Asp-N(Me)-Ph (inhibitor); H-Dmt-Tic-NH-(R)CH(CH2-COOH)-Bid (inhibitor); H-Dmt-Tic-Glu-Dap(6DMN)-NH(2) (inhibitor); Tyr-Pro-D-Phe-Pro-NH2 (inhibitor); H-mCpa-ala-Gly-Phe-leu-OH (inhibitor); H-Dmt-D-Arg(NO2)-Phe-Lys(Z)-NH2 (inhibitor); H-Dmt-D-Arg(NO2)-Phe-Lys(Z)-OH (inhibitor); H-Aba-ala-Gly-Phe-Met-OH (inhibitor); Tyr-D-Ala-Gly-Phe-Met-NH2 (inhibitor); Tyr-Pro-3,5Dmp-Phe-NH2 (inhibitor); H-Dmt-Tic-NH-CH2-CH2-NH2 (inhibitor); Tyr-Pro-Phe-Phe-OCH2CH3 (inhibitor); N-alpha-amidino-Tyr(Me)-Pro-Trp-p-Cl-Phe-NH2 (inhibitor); (H-Dmt-Tic-Glu-NH-(CH(2))(5)-CO-Dap(6DMN)-NH(2) (inhibitor)
Investigative: H-Tyr-c[D-Orn-Aic-Glu]-NH2 (inhibitor); 3,6-bis(Dmt-Tic-NH-methyl)-2(1H)-pyrazinone (inhibitor); Antanal 1 (inhibitor); UFP-502 (inhibitor); H-Dmt-Tic-D-Asp-NH-Ph (inhibitor); Dimethylthiambutene (agonist); H-Dmt-Tic-Asp-NH-Bzl (inhibitor); Etorphine (agonist); H-Tyr-Pro-Phe-Phe-NH-CH2-CH2-NH Tic Dmt-H (inhibitor); Tyr-Pro-L-Phe-Pro-NH2 (inhibitor); Tyr-D-Ala-Phe-Asp-Val-Val-Thr[Beta-D-Glc]-Gly-NH2 (inhibitor); Dmt-Pro-Trp-D-2-Nal-NH2 (inhibitor); H-Tyr-Tic-Phe-Phe-OH (inhibitor); 6-(2-phenethylisoindolin-5-yloxy)nicotinamide (inhibitor); UFP-512 (inhibitor); Tyr-(NMe)Ala-L-Phe-D-Pro-NH2 (inhibitor); H-Dmt-Tic-Gly-N(Me)-Ph (inhibitor); H-Tyr-D-Ala-Gly-Phe-NH-NH-D-Phe-D-Asp-D-Nle-Trp-H (inhibitor); H-Dmt-Tic-(2R,3R)-beta-MeCha-Phe-OH (inhibitor); CTAP (antagonist); Leucine-enkephalin (agonist); Tyr-Pro-Gly-Trp-NMeNle-Asp-Phe-NH2 (inhibitor); DADLE (agonist); H-D-Trp-c[Cys-Tyr-D-Trp-Arg-Thr-Pen]-Thr-NH2 (inhibitor); 1-[3-(4-biphenyl)-(1,2,4-triazol-4-yl) ]-3-phenol (inhibitor); Tyr-Pro-Dmt-Phe-NH2 (inhibitor); H-Tyr-c[D-Orn-(D or L)Atc-Glu]-NH2 (inhibitor); Tyr-D-Ala-Phe-Glu-Val-Val-Gly-NH2 (inhibitor); H-Aba-Gly-Gly-Phe-Leu-OH (inhibitor); Tyr-D-Met-Phe-His-Leu-Met-Asp-NH2 (inhibitor); 4-phenyl-4-[1H-imidazol-2-yl]-piperidine (inhibitor); D-Phe-Cys-Tyr-D-Trp-Arg-Thr-Pen-Thr-NH2(CTAP) (inhibitor); H-Dmt-Tic-NH-(CH2)6-NH-Dmt-H (inhibitor); 1,10-bis-(Dmt-Tic-amino)decane (inhibitor); H-Dmt-Tic-NH-CH2-Bta (inhibitor); Tyr-Pro-D-Phg-Phe-NH2 (inhibitor); SB-0304 (inhibitor); H-Dmt-Aba-Gly-NH-CH2-Ph (inhibitor); Tyr-Pro-L-(NMe)Phe-Pro-NH2 (inhibitor); 3,6-bis(Dmt-Tic-NH-propyl)-2(1H)-pyrazinone (inhibitor); H-Dmt-Tic-Lys(Ac)-NH-CH2-Ph (inhibitor); H-2',6'-dimethyltyrosine-Tic-OH (inhibitor); H-Dmt-Aba-Gly-NH-CH2-Bid (inhibitor); H-Dmt-Tic-NH-(S)CH(CH2-COOH)-Bid(N1-Me) (inhibitor); H-mCpa-ser-Gly-Phe-Leu-Thr-OH (inhibitor); H-Dmt-Tic-Lys(Z)-NH-Ph (inhibitor); Tyr-Pro-Phe-Phe-N(CH3)2 (inhibitor); Tyr-Pro-Mmp-Phe-NH (inhibitor); N-alpha-amidino-Tyr(Me)-Pro-Trp-Phe-NH2 (inhibitor); D-PhGly-Cys-Tyr-D-Trp-Lys-Thr-Pen-Thr-NH2 (inhibitor); ethyketazocine (agonist); H-Dmt-Tic-NH-CH[(CH2)4-NH-Z]-Bid (inhibitor); (-)-eseroline (inhibitor); 1,4-bis-(Dmt-Tic-amino)butane (inhibitor); H-Dmt-Tic-(2S,3S)-beta-MeCha-Phe-OH (inhibitor); H-Dmt-Tic-Gly-NH-Ph (inhibitor); H-Dmt-Tic-Lys(Ac)-NH-Ph (inhibitor); DSLET (agonist); H-Dmt-Tic-(2S,3R)-beta-MeCha-Phe-NH2 (inhibitor); H-Tyr-D-Ala-Gly-Phe-NH-NH-Phe-Asp-Nle-D-Trp-Boc (inhibitor)
Investigative: Tyr-Pro-Tmp-Phe-NH (inhibitor); H-Dmt-Tic-Gly-NH-Bzl (inhibitor); Tyr-Pro-Imp-Phe-NH2 (inhibitor); AMINOFENTANYL (inhibitor); Tyr-D-Ala-Phe-Gly-Tyr-Pro-Thr(Beta-D-Glc)-Gly-NH2 (inhibitor); Tyr-Pro-Phe-Phe-NHCH3 (inhibitor); Dmt-Pro-Phe-D-1-Nal-NH2 (inhibitor); RTI-5989-25 (inhibitor); Tyr-D-Ala-Phe-Thr(-D-Glc)-Tyr-Pro-Ser-NH2 (inhibitor); 3,6-bis(Dmt-Tic-NH-ethyl)-2(1H)-pyrazinone (inhibitor); DELTORPHIN-II (inhibitor); Tyr-Pro-Dmp-Phe-NH2 (inhibitor); DELTORPHIN (inhibitor); Tyr-Pro-D-Phe-D-Pro-NH2 (inhibitor); H-Dmt-Tic-NH-CH2-ImidPh (inhibitor); H-Tyr-Pro-Phe-Phe-NH-(CH2)5-(C=O)-Dap(6DMN)-NH2 (inhibitor); H-2',6'-dimethyltyrosine-Tic-Phe-Phe-OH (inhibitor); Dmt-Pro-Phe-D-2-Nal-NH2 (inhibitor); CTOP (inhibitor); RTI-5989-23 (inhibitor); H-Dmt-Tic-NH-CH2-Indn (inhibitor); Antanal 2 (inhibitor); Tyr-Pro-Phe-Phe-OC(CH3)3 (inhibitor); DERMORPHIN (inhibitor); Tyr-Pro-Phe-Phe-OCH3 (inhibitor); H-Dmt-Tic-NH-CH[(CH2)4-NH2]-Bid (inhibitor); H-Dmt-Tic-(2S,3S)-beta-MeCha-Phe-NH2 (inhibitor); H-Dmt-Tic-Asp-N(Me)-Ph (inhibitor); H-Dmt-Tic-(2R,3R)-beta-MeCha-Phe-NH2 (inhibitor); H-Dmt-Tic-Glu-NH-(CH2)5-NH2 (inhibitor); Tyr-Pro-L-(NMe)Phe-D-Pro-NH2 (inhibitor); H-Dmt-Tic-NH-CH2-Indl (inhibitor); H-Dmt-Tic-Asp-NH-Ph (inhibitor); H-Aba-ala-Gly-Phe-leu-OH (inhibitor); H-D-Tca-c[Cys-Tyr-D-Trp-Arg-Thr-Pen]-Thr-NH2 (inhibitor); H-Tyr-D-Ala-Gly-Phe-NH-NH-(NMe)Phe-Asp-Nle-Trp-Ac (inhibitor); H-Dmt-Tic-NH-(R)CH(CH2-COOH)-Bid(N1-Me) (inhibitor); Tyr-(S)-Aba-Gly-Phe-NH2 (inhibitor); H-Dmt-Tic-Lys-NH-CH2-Ph (inhibitor); H-Dmt-Tic-NH-(D)-CH[(CH2)4-NH-Z]-Bid (inhibitor); H-Dmt-Tic-(2S,3R)-beta-MeCha-Phe-OH (inhibitor); H-Dmt-Tic-(2R,3S)-beta-MeCha-Phe-OH (inhibitor); H-Apa-ala-Gly-Phe-leu-OH (inhibitor); 1,6-bis-(N,N-dimethyl-Dmt-Tic-NH)hexane (inhibitor); H-Dmt-Tic-Lys(Z)-NH-CH2-Ph (inhibitor); H-D-Tic-c[Cys-Tyr-D-Trp-Arg-Thr-Pen]-Thr-NH2 (inhibitor); 1,6-bis-(Dmt-Tic-amino)hexane (inhibitor); CARBOXYFENTANYL (inhibitor); H-Dmt-Tic-NH-(CH2)6-NH-Phe-H (inhibitor); 1-[3-(3-biphenyl)-(1,2,4-triazol-4-yl) ]-3-phenol (inhibitor); Tyr-Pro-Phe-Phe-OCH2OH (inhibitor); 3,6-bis(Dmt-Tic-NH-butyl)-2(1H)-pyrazinone (inhibitor); H-Dmt-Tic-NH-CH2-Imid (inhibitor); Tyr-Pro-Phe-Phe-NHNH2 (inhibitor); H-Dmt-Tic-NH-CH2-Boa (inhibitor); H-Dmt-Tic-Glu-NH2 (inhibitor); H-Dmt-Tic-NH-CH[(CH2)4-NH-Ac]-Bid (inhibitor); H-Dmt-Tic-NH-(CH2)6-NH-Tic-H (inhibitor); H-Cdp-ser-Gly-Phe-Leu-Thr-OH (inhibitor); D-Phe-Cys-Tyr-D-Trp-Lys-Thr-Pen-Thr-NH2(CTP) (inhibitor)
Investigative: Tyr-(S)-spiro-Aba-Gly-Phe-NH2 (inhibitor); H-Dmt-Aba-Gly-NH-Ph (inhibitor); Tyr-Pro-Emp-Phe-NH2 (inhibitor); Tyr-Pro-L-Phe-D-Pro-NH2 (inhibitor); H-Tyr-Tic-Cha-Phe-OH (inhibitor); H-Tyr-Pro-Dap(6DMN)-Phe-NH2 (inhibitor); H-Dmt-Tic-(2R,3S)-beta-MeCha-Phe-NH2 (inhibitor); 3-Methylthiofentanyl (agonist); (-)-cyclorphan (inhibitor); 5-(4-((phenethylamino)methyl)phenoxy)picolinamide (inhibitor); MCL-117 (inhibitor); 17-(Cyclopropylmethyl)-N-phenylmorphinan-3-amine (inhibitor); Tyr-D-Pro-Gly-Trp-NMeNle-Asp-Phe-NH2 (inhibitor); BUTORPHAN (inhibitor); 8-carboxamidocyclazocine (inhibitor); quadazocine (antagonist); 17-methyl-4'-methyldihydromorphinone (inhibitor); MCL-443 (inhibitor); H-Cpa-Gly-Gly-Phe-Met-OH (inhibitor); MCL-450 (inhibitor); Dcp-c[D-Cys-Gly-Phe(pNO2)-D-Cys]NH2 (inhibitor); OXYMORPHINDOLE (inhibitor); MCL-458 (inhibitor); H-Tyr-D-Ala-Gly-Phe-NH-NH-Phe-Asp-Nle-Trp-Ac (inhibitor); Naltrexone-6-alpha-ol (inhibitor); MCL-139 (inhibitor); Dmt-Pro-Dmt-Phe-NH2 (inhibitor); MCL-429 (inhibitor); naltriben (antagonist); Dmt-Pro-Phe-Phe-NH2 (inhibitor); CYCLORPHAN (inhibitor); MCL-145 (inhibitor); NORBINALTORPHIMINE (inhibitor); Dmt-Pro-3,5Dmp-Phe-NH2 (inhibitor); [3H]diprenorphine (agonist); 6beta-naltrexol HCl (inhibitor); MCL-153 (inhibitor); C[L-Phe-D-pro-L-Phe-L-trp] (inhibitor); Dmt-Pro-Mmp-Phe-NH2 (inhibitor); CYCLAZOCINE (inhibitor); MCL-433 (inhibitor); NRP290 (agonist); M6G thiosaccharide analogue (inhibitor); MCL-434 (inhibitor); MCL-446 (inhibitor); H-Tyr-c[D-Allylgly-Gly-Phe-L-Allylgly]NH2 (inhibitor); MCL-435 (inhibitor); H-Tyr-D-Ala-Gly Phe-Pro-Leu-Trp-O-3,5-Bzl(CF3)2 (inhibitor); Trans-H-Tyr-c[D-AllylGly-Gly-Phe-D-Allylgly]-OH (inhibitor); 6-(Allyl-methyl-amino)-4,4-diphenyl-heptan-3-ol (inhibitor); Tyr-D-Nle-Gly-Trp-NMeNle-Asp-Phe-NH2 (inhibitor); MCL-182 (inhibitor); MCL-447 (inhibitor); 17-Methylmorphinan-3-yl 4-Iodophenyl Carbamate (inhibitor); N-Benzyl-17-(cyclopropylmethyl)morphinan-3-amine (inhibitor); MCL-183 (inhibitor); Deprotected cogener of M6G (inhibitor); MCL-144 (inhibitor); MCL-428 (inhibitor); H-Tyr-D-Ala-Gly-Phe-Pro-Leu-Trp-NMe-3,5-Bzl(CF3)2 (inhibitor)
Investigative: MCL-448 (inhibitor); H-Tyr-D-Ala-Gly-Phe-Pro-Leu-Trp-O-Bzl (inhibitor); [Dcp1]Dyn A(1-11)-NH2 (inhibitor); SN-23 (inhibitor); 6-desoxonaltrexone (inhibitor); 4-(4-((phenethylamino)methyl)phenoxy)benzamide (inhibitor); Dmt-Pro-Imp-Phe-NH2 (inhibitor); 14-O-phenylpropylnaltrexone (inhibitor); MC-CAM (inhibitor); MCL-432 (inhibitor); DAMGO (inhibitor); DPDPE (inhibitor); Tyr-D-Ala-Gly-Phe-Met-Pro-Leu-Trp-NH-Bzl (inhibitor); MCL-147 (inhibitor); 6-(4-(3-(benzylamino)propyl)phenoxy)nicotinamide (inhibitor); dynorphin B (agonist); 4-(p-Tolyl)spiro[chromene-2,4'-piperidine] (inhibitor); H-Cdp-Gly-Gly-Phe-Leu-OH (inhibitor); Dimepheptanol (inhibitor); H-Tyr-c[D-Allylgly-Gly-Phe-D-Allylgly]NH2 (inhibitor); 6-(4-((phenethylamino)methyl)phenoxy)nicotinamide (inhibitor); C[L-mTyr-D-pro-L-Phe-D-trp] (inhibitor); H-Tyr-D-Ala-Gly-Phe-NH-NH-Trp-D-Nle-D-Asp-D-Phe-H (inhibitor); PHENAZOCINE (inhibitor); MCL-445 (inhibitor); MCL-449 (inhibitor); N-(17-Methylmorphinan-3-yl)-N'-phenylurea (inhibitor); MCL-431 (inhibitor); Dmt-Pro-Tmp-Phe-NH2 (inhibitor); Dhp-c[D-Cys-Gly-Phe(pNO2)-D-Cys]NH2 (inhibitor); H-Tyr-D-Ala-Gly-Phe-Pro-Leu-Trp-NH-3,5-Bzl(CF3)2 (inhibitor); MCL-149 (inhibitor); LOFENTANIL (inhibitor); H-Tyr-Gly-Gly-Phe-Met-NH2 (inhibitor); ELAEOCARPENINE (inhibitor); 4-Phenylspiro[chromene-2,4'-piperidine] (inhibitor); Beta-endorphin (agonist); MCL-451 (inhibitor); normorphine (agonist); 6-(4-(2-(benzylamino)ethyl)phenoxy)nicotinamide (inhibitor); Diprenorphine (antagonist); H-Tyr-D-Ala-Gly-Phe-Pro-Leu-Trp-NMe-Bzl (inhibitor); 2-Hydroxymethyl-3-hydroxymorphinan (inhibitor); N-Benzyl-17-(cyclobutylmethyl)morphinan-3-amine (inhibitor); MCL-154 (inhibitor); H-Tyr-D-Ala-Gly-Phe-Pro-Leu-Trp-NH-Bzl (inhibitor); H-Tyr-c[D-Allylgly-Gly-Phe-D-Allylgly]-OH (inhibitor); HERKINORIN (inhibitor); ENDOMORPHIN-1 (inhibitor); Clocinnamox (inhibitor); Cis-H-Tyr-c[D-AllylGly-Gly-Phe-D-Allylgly]-OH (inhibitor); 1-benzhydryl-4-(benzyloxy)-4-phenylpiperidine (inhibitor); H-Cdp-ala-Gly-Phe-leu-OH (inhibitor); H-Tyr-D-Ala-Gly-Phe-NH-NH-D-Trp-Nle-Asp-Phe-Bo (inhibitor); Bis-((-)-N-propargylmorphinan-3-yl) sebacoylate (inhibitor); ethylketocyclazocine (agonist); 3-desoxy-3-carboxamidonaltrexone (inhibitor); Dmt-Pro-Emp-Phe-NH2 (inhibitor); METAZOCINE (inhibitor); SN-28 (inhibitor)
Investigative: ETONITAZENE (inhibitor); H-Cpa-Gly-Gly-Phe-Met-NH2 (inhibitor); SN-11 (inhibitor); Benzyl derivative of M6G (inhibitor); Tyr-D-Nle-Gly-D-Trp-Nle-Asp-Phe-NH2 (inhibitor); HTyr-Gly-Gly-Phe-Leu-Arg-Arg-lle-Arg-Pro-LysNH2 (inhibitor); 17-(Cyclobutylmethyl)-N-phenylmorphinan-3-amine (inhibitor); MCL-444 (inhibitor); H-Tyr-c[D-Cys-Gly-Phe-D-Cys]NH2 (inhibitor); Dmt-Pro-Dmp-Phe-NH2 (inhibitor); H-Tyr-c[D-Cys-Gly-Phe-L-Cys]NH2 (inhibitor); Tyr-Gly-Gly-Trp-NMeNle-Asp-Phe-NH2 (inhibitor); N-(4-Iodophenyl)-N'-(17-methylmorphinan-3-yl)urea (inhibitor); RTI-5989-31 (inhibitor); 6-(4-((benzylamino)methyl)phenoxy)nicotinamide (inhibitor); [Leu5]enkephalin (inhibitor); C[L-Phe-D-pro-L-mTyr-D-trp] (inhibitor); 3-Methylfentanyl (agonist); ENDOMORPHIN 2 (inhibitor); 4-phenyl-1-(1-phenylbutyl)piperidin-4-ol (inhibitor); Tyr-D-Phe-Gly-Trp-NMeNle-Asp-Phe-NH2 (inhibitor); 1-(dio-tolylmethyl)-4-phenylpiperidin-4-ol (inhibitor); 4-(Spiro[chromene-2,4'-piperidine]-4-yl)phenol (inhibitor); Tyr-D-Phe-Gly-Trp-Nle-Asp-Phe-NH2 (inhibitor); 1-benzhydryl-4-ethoxy-4-phenylpiperidine (inhibitor); 8-azabicyclo[3.2.1]octan-3-yloxy-benzamide (inhibitor); 1-benzhydryl-4-butylpiperidin-4-ol (inhibitor); 4-phenyl-1-(1-phenylheptyl)piperidin-4-ol (inhibitor); Tyr-D-Ala-Gly-D-Trp-Nle-Asp-Phe-NH2 (inhibitor); 1-benzhydryl-4-(3-methoxyphenyl)piperidin-4-ol (inhibitor); 1-benzhydryl-4-phenylpiperidin-4-ol (inhibitor); 1-benzhydryl-4-p-tolylpiperidin-4-ol (inhibitor); Tyr-D-Ala-Gly-D-Trp-NMeNle-Asp-Phe-NH2 (inhibitor); Tyr-D-Nle-Gly-Trp-Nle-Asp-Phe-NH2 (inhibitor); 1-benzhydryl-4-(4-bromophenyl)piperidin-4-ol (inhibitor); 1-benzhydryl-4-hexylpiperidin-4-ol (inhibitor); 1-benzhydryl-4-(3-phenylpropyl)piperidin-4-ol (inhibitor); 1-benzhydryl-4-cyclohexylpiperidin-4-ol (inhibitor); 1-benzhydryl-4-o-tolylpiperidin-4-ol (inhibitor); Tyr-D-Phe-Gly-D-Trp-Nle-Asp-Phe-NH2 (inhibitor); 4-phenyl-1-(phenyl(o-tolyl)methyl)piperidin-4-ol (inhibitor); 1-benzhydryl-4-(3-fluorophenyl)piperidin-4-ol (inhibitor); 1-(1,2-diphenylethyl)-4-phenylpiperidin-4-ol (inhibitor); Dihydromorphine (agonist); 1-benzhydryl-4-(thiophen-2-yl)piperidin-4-ol (inhibitor); O-DESMETHYL TRAMADOL (inhibitor); Tyr-D-Nle-Gly-D-Trp-NMeNle-Asp-Phe-NH2 (inhibitor); 1-benzhydryl-4-(4-methoxyphenyl)piperidin-4-ol (inhibitor); 4-phenyl-1-(phenyl(m-tolyl)methyl)piperidin-4-ol (inhibitor); 1-benzhydryl-4-m-tolylpiperidin-4-ol (inhibitor); H-Tyr-D-Ala-Gly-Phe-NH-NH-Phe-Asp-Nle-D-Trp-H (inhibitor); 1-benzhydryl-4-(2-fluorophenyl)piperidin-4-ol (inhibitor); H-Tyr-D-Ala-Gly-Phe-NH-NH-Phe-Asp-Nle-Trp-Boc (inhibitor); 4-phenyl-1-(1-phenylhexyl)piperidin-4-ol (inhibitor); 4-phenyl-1-(1-phenylpentyl)piperidin-4-ol (inhibitor); 1-benzhydryl-4-methoxy-4-phenylpiperidine (inhibitor); 1-benzhydryl-4-(4-fluorophenyl)piperidin-4-ol (inhibitor); Tyr-D-Ala-Gly-Phe-NH-NH-Phe-Asp-NMeNle-D-Trp-Boc (inhibitor); Tyr-D-Ala-Gly-Trp-NMeNle-Asp-Phe-NH2 (inhibitor); 1-(2-ethoxy-1-phenylethyl)-4-phenylpiperidin-4-ol (inhibitor)
Investigative: 1-benzhydryl-4-(2-methoxyphenyl)piperidin-4-ol (inhibitor); Tyr-D-Phe-Gly-D-Trp-NMeNle-Asp-Phe-NH2 (inhibitor); Tyr-D-Ala-Gly-Trp-Nle-Asp-Phe-NH2 (inhibitor); H-Tyr-D-Ala-Gly-Phe-NH-NH-D-Trp-Nle-Asp-Phe-H (inhibitor); 1-benzhydryl-4-(4-chlorophenyl)piperidin-4-ol (inhibitor); 1-benzhydryl-4-phenyl-4-propoxypiperidine (inhibitor); 4-phenyl-1-(phenyl(p-tolyl)methyl)piperidin-4-ol (inhibitor); 1-benzhydryl-4-(furan-2-yl)piperidin-4-ol (inhibitor); 1-benzhydryl-4-benzylpiperidin-4-ol (inhibitor); ICI-199441 (inhibitor); FALCARINDIOL (inhibitor); 4-(Spiro[chromene-2,4'-piperidine]-4-yl)benzamide (inhibitor); SOMATOSTATIN (inhibitor)
